Transcription factor: MGA (MAX dimerization protein MGA)
Species: Homo sapiens
Database: ChEA3 tissue library, heart
Content: genes co-expressed with the factor in samples of this tissue

Co-expressed genes (300):
SLF2, PARD3, PBRM1, SMAD4, PTPN4, SREK1, NAA25, WDR33, CDK12, GTF3C4, PHF14, SLC60A2, ZNF711, CEP350, DENND4A, BIRC6, ERCC6L2, RLIM, ATAD2B, BDP1, XRCC2, ARID2, RANBP2, TRIO, STAG2,
NAIP, CEP192, ZNF426, CENPC, LBR, RAPGEF6, LRBA, ZNF660, SETX, CCP110, TBC1D32, LRP6, ZNF451, ZNF644, WDFY3, ZNF638, AGO2, ZNF460, RALGAPA1P1, ZNF141, ZEB2, CDKAL1, AGO3, MLH3, PDS5B,
N4BP2, ZBED6, FAR1, ZKSCAN1, TNRC6B, JMJD1C, GJC1, HELB, GDAP2, SETD2, SCAF8, BLTP1, ZNF254, SMAD2, FAM135A, ZNF483, ZNF678, ZNF70, RP11-474L11.5, MYO9A, AL023806.1, DICER1, MPHOSPH9, ZNF737, DENND4C,
RTTN, PPP1R9A, KIAA0825, ZNF562, DYNC2H1, ICE2, RBM39, QSER1, MYBBP1A, NPEPPS, LIFR, SMG1P3, WLS, CHD6, JADE1, POMK, ZNF445, CNTRL, UTRN, ZNF91, ATM, THAP6, REST, PCM1, SF3B3,
ZNF268, ERVW-1, TUT4, SPTLC3, UBN2, NIPBL, ZNF780A, INTS2, ZNF160, RP11-508N12.3, ZNF708, HECTD1, UTP20, TSEN2, ANKRD36, FAM133B, MRPL19, ZNF518B, RANBP17, ZNF726, SPATA6L, MBD5, PRR14L, APOL6, ADGRL3,
MAGI3, ZNF594, NUP155, ZBTB8B, ATF7IP, OSBPL11, REV3L, NBAS, ESCO2, ZKSCAN3, CSRNP3, WDR35, ZNF850, CCDC30, ZNF557, ZNF551, SPICE1, ZNF81, DCP2, RP11-1264N5.1, APC, AC006042.8, RFX3, ZNF107, FNBP4,
POU5F2, ZNF776, ZNF519, CSMD3, ZNF43, PRKDC, DDHD1, MDM4, MIB1, ZDBF2, PSMD10P1, ZGRF1, SACS, ZDHHC15, ZNF124, DIP2C, ARFGEF1, RP11-631M6.3, KMT2C, NRIP1, FERMT3, ZNF782, ZNF805, ZFP14, PCDHA4,
FAT4, CCDC122, AC000367.1, ANKRD36C, KLF12, TBC1D31, KLHL12, EFCAB6, RBL1, TPR, TEX15, ZNF480, ZNF430, ALMS1, HNRNPA1P54, SYNE2, TAS2R30, ZNF99, GMEB1, FAM111B, DDX6, ZNF606, CNKSR3, UBR5, ZBTB10,
MKLN1, SLX4IP, PDE6A, BPTF, RP11-75A9.3, ZNF543, ICE1, RP11-114M5.1, SP4, PANK3, PGBD2, CNTLN, BMPR1A, CYB5R5, NSMCE4A, PYGO1, MACF1, PCDH9, GPR18, CHD9, PTPRG, EBLN2, INTU, ZNF85, CLDN20,
RLF, KYNU, SENP5, ZNF407, ZNF714, METTL25, ZNF788P, ANKRD17, RP11-420K10.1, AP004290.1, ZNF652, MMS22L, TIGD1, PUS7L, AKAP5, FAT1, ZNF26, RP11-536C10.3, POU2F1, EPPIN, TNKS, GEN1, CFAP221, MED13, KLRD1,
SHPRH, GSR, STAG3L3, CCDC88A, AKR1B15, LINC02898, AHCTF1, ANGEL2, CEP162, EARS2, PHACTR2P1, ZFYVE16, STAG1, ZSCAN12, MTRNR2L11, MIS18BP1, MAP3K4, H1-3, ZNF431, LRRTM2, USP34, ZBTB34, FAT3, VPS13B, DNAH6,
MTPAP, SPG11, SMAD5, PABPC1P11, ZNF138, ZNF429, STK3, HSPD1P11, SENP7, NOL9, CHD1, RP1-76C18.1, LATS1, SHISA9, GPATCH2, ZNF772, SYT17, BRAF, TASOR, POFUT3, CCDC169, PIK3C3, LIN54, NF1, UGT1A1
